# Kidney Diseases

Organism: Homo sapiens
Source: Harmonizome dataset dbGAP Gene-Trait Associations
Set type: trait
Association: gene-trait associations curated from genetic association studies
Measurement: genetic association by data aggregation from genome-wide association and other genetic association studies

Genes (18):
SHROOM3 ALMS1P1 SLC34A1 GCKR NAT8 PIP5K1B PRKAG2 TFDP2 ACSS3 HIBADH CEP89 BMP2K PTPRT TBX2 SLC22A2 RYR2 DAB2 LILRA1
